Organism: Homo sapiens
Source: Enrichr library Rare Diseases GeneRIF ARCHS4 Predictions
Set type: genes associated with a disease
Resource: https://www.ncbi.nlm.nih.gov/gene/about-generif

Genes (200):
TNFSF13B ABCC9 DPP7 GTF2IP14 RAB11B DNASE1 ARHGEF12 PCSK7 KRTAP12-3 CASP8 RNH1 PPP1R9B YIPF4 PLPPR2 TERF2IP SMARCC2 XCL1 WIF1 LAMP2 TGFB3 KLC1 MAN2C1 AVL9 TP73 SPATA2L
KCNJ2 SIX1 FTO ATP6V0A1 NRG2 TNFRSF19 MAVS LAMA4 CADM1 RASA4 NUMA1 TMTC2 HIGD1B PLXDC1 MXD4 ZNF580 NDFIP1 TBC1D30 PRMT2 STOML1 P4HTM GPR151 CICP16 CRIP2 RILPL2
RPS6KA6 RPSAP48 MTCL3 TAOK2 ZDHHC24 NDUFS7 RPS19P3 FBXO4 EXOC7 DBNL SEMA5A RHOBTB2 SLC12A7 RUSF1 DCTN3 DMWD AP1M1 INPP5K REEP1 BTN3A2 FOXF2 RRAGA CUL9 BBS5 ATP6V0E2
ZNF26 VSTM4 NGRN VGLL4 NEDD4 RALGDS CHST12 COL14A1 DYNC1I1 ANKRD13D ATP6AP1 KMT2E CDC50B BLCAP KLLN SRSF5 SLC38A10 CCDC3 PRNP GALNT18 TRIM56 RGS5 SCAND2P SHOX TUBGCP6
POU4F2 SNX1 KCTD13 ZNF506 RP11-38O23.4 MAP1LC3A GGT7 KCNJ3 MAN1B1 TBX2 ZSWIM8 PLEKHA3 PPP2R5B CRY2 RNF152 ZNF445 ITM2B PACS1 FZD1 TMEM59L WDR37 WDR13 PLXNA3 NR2F2 NBR1
TRUB2 MAN2B2 CALCOCO1 CFLAR SPRYD3 TBX18 RAB12 CAMK1D HGSNAT MEOX2 SHARPIN KCNJ8 KCNE4 RTN1 HEXA GUCY1A2 ZNG1C CACNA1C TBC1D2B TMEM204 PSMB10 C15orf40 CLASP2 CIRBP HEYL
LRRC69 NECAP1 ATF6B HNRNPA1P54 PTGR3 TMEFF2 FMO2 RNF115 BRF1 GGA1 SERINC1 ORAI2 ENDOV CHMP6 OGFR NEGR1 SARAF ARMCX3 MIB2 PPM1K TCHHL1 OLFML1 GGT5 ANKLE2 TBC1D10A
EGLN2 KCNJ15 PJA2 TSC22D1 SP100 ATXN7L3B BTBD7P1 SLC25A45 RP11-290L1.4 RHBDD2 ITGA1 USP11 TSPAN9 LTBP3 DKK2 NEK9 RP11-548K12.4 PPP1R15A RNF150 PRADC1P1 PDGFRB PUS7L TGFB2 AP5Z1 UBA5

Gene set: Cushing syndrome familial
